abnormal keratinocyte adhesion
Mus musculus, Mouse Genome Informatics, Mammalian Phenotype annotations of single-gene genotypes

any anomaly in the adhesive properties of keratinocytes, resulting in abnormal cell to cell and cell to extracellular matrix (ECM) interactions

Identifier: MP:0030576
Parent terms: is a abnormal keratinocyte physiology; is a abnormal cell adhesion
Child terms with annotated genes: decreased keratinocyte adhesion (6)

Genes whose perturbation gives this phenotype (1):
- Ppard (peroxisome proliferator activator receptor delta): Ppard<tm1Wwah>/Ppard<+> PMID:11514592

Further genes annotated to more specific terms (6):
Clic4, Dsg2, Fermt1, Itgb1, Itgb4, Tuft1
